Set: cytoplasmic translation (GO:0002181)
Species: Drosophila melanogaster
Database: FlyEnrichr library GO Biological Process GeneRIF
Set type: genes linked to the term through PubMed papers that mention both

Genes (18):
- alphaTub84B (alpha-Tubulin at 84B)
- ana2 (anastral spindle 2)
- aPKC (atypical protein kinase C)
- armi (armitage)
- betaTub97EF (beta-Tubulin at 97EF)
- Dcr-2 (Dicer-2)
- foxo (forkhead box, sub-group O)
- fra (frazzled)
- Hsc70-4 (Heat shock protein 70 cognate 4)
- mira (miranda)
- Nlg3 (Neuroligin 3)
- Pgam5 (Phosphoglycerate mutase 5)
- SAK (Sak kinase)
- shg (shotgun)
- spen (split ends)
- Tace (tace)
- Yif1 (Yip1-interacting factor 1)
- zuc (zucchini)
